abcf1
Homo sapiens, Harmonizome dataset GeneRIF Biological Term Annotations

ATP-binding cassette, sub-family F (GCN20), member 1. The protein encoded by this gene is a member of the superfamily of ATP-binding cassette (ABC) transporters. ABC proteins transport various molecules across extra- and intra-cellular membranes. ABC genes are divided into seven distinct subfamilies (ABC1, MDR/TAP, MRP, ALD, OABP, GCN20, White). This protein is a member of the GCN20 subfamily. Unlike other members of the superfamily, this protein lacks the transmembrane domains which are characteristic of most ABC transporters. This protein may be regulated by tumor necrosis factor-alpha and play a role in enhancement of protein synthesis and the inflammation process. [provided by RefSeq, Jul 2008] (NCBI Entrez Gene Database, 23)

Set type: biological term
Association: gene-biological term associations from literature-supported statements describing functions of genes
Measurement: association by literature curation

Genes (2):
- ABCF1 (ATP binding cassette subfamily F member 1)
- GNL1 (G protein nucleolar 1)
